Gene set: Respiratory Syncytial Virus Bronchiolitis
Species: Homo sapiens
Database: Harmonizome dataset DisGeNET Gene-Disease Associations
Description: disease cluster belonging to disease group infection (Genetic Association Database)
Link: https://www.disgenet.org/browser/0/1/0/C0276340
Set type: disease
Association: gene-disease associations curated from genetic association studies
Measurement: genetic association by data aggregation from genome-wide association and other genetic association studies

Genes (16):
- CCL5 (C-C motif chemokine ligand 5)
- CD14 (CD14 molecule)
- CXCL8 (C-X-C motif chemokine ligand 8)
- IFNA1 (interferon alpha 1)
- IFNA13 (interferon alpha 13)
- IL10 (interleukin 10)
- IL19 (interleukin 19)
- IL20 (interleukin 20)
- IL23A (interleukin 23 subunit alpha)
- IL4 (interleukin 4)
- IL4R (interleukin 4 receptor)
- IL9 (interleukin 9)
- SMPD1 (sphingomyelin phosphodiesterase 1)
- TLR4 (toll like receptor 4)
- TNF (tumor necrosis factor)
- VDR (vitamin D receptor)
